# ZNF572 (zinc finger protein 572)

Organism: Homo sapiens
Source: ChEA3, Enrichr query co-occurrence library
Content: the 300 genes that most often appear with the factor in gene lists submitted for enrichment analysis

Co-occurring genes (299):
EGR1, NCOA3, PTP4A3, BHLHE40, HOOK2, TP53INP1, ZFP3, VSIG2, MTSS1, TRPS1, ZFP36L2, ZNF594, DDR2, CADPS2, PCDHB16, LRATD2, CXCL10, AURKB, GATD3, FZD9, FBXO32, DLEC1, MYC, ZNF485, NDRG1,
ZNF501, ID3, HHAT, CHEK2, PMAIP1, ZNF300, KCNMB3, MATN2, ZNF649, LRIG1, DAPK1, PMEL, SNTB1, IFIT3, BCL11A, TRIB1, SGK3, FGFR1, ABCB1, POPDC1, DDIT4, SOX4, PKN1, NR3C2, SQLE,
DUSP4, VAT1L, GDF15, ZNF667, HOOK1, EDN1, CCN2, KLF4, PXDN, PRSS23, ZNF607, ZNF680, FN1, NFIA, KIT, SLC7A8, ROBO1, ZNF493, PDK4, DSCC1, ZNF502, ZNF85, GEM, SALL2, ZNF682,
PLPPR3, PLXDC2, TXNIP, CELSR1, BTF3P11, SMIM29, ELF3, INHBB, ID1, LPAR1, MELTF, LPAR6, FMO4, DDIT4L, KCNMA1, ATAD2, CLDN1, SLC7A11, ABCA1, ARRDC4, ZNF608, PBX1, VAV3, TENT5C, ADM,
SESN3, ASAP1, AGO2, CXCR4, CPA4, QPRT, TLR3, LGALS12, FOS, RNF144B, ENPP5, CFAP47, ZNF345, RGS2, HNMT, IFT70B, PDE4B, SGK1, NEURL1, YPEL2, TMEM65, ZNF239, ZNF439, DNMT3B, CHD6,
THBS1, ZHX2, MXI1, PRMT6, IFIT2, ZNF585B, ZNF528, IGFBP5, DDX60, MEIS1, BCL6, VLDLR, ID2, ZFP36L1, BAMBI, ZNF253, CGAS, MN1, SORBS2, SDC2, CPOX, ZNF107, ZNF257, PDPK1, RGS18,
PCLO, HERC5, ZFP82, INHBA, DEPDC1B, CXADR, VEGFA, CHST9, PRKG1, AKR1C3, ZNF879, ZNF623, ZNF613, DHX15, RASD1, CYP7B1, PRKCSH, AK5, DDIT3, WDR35, GNG4, SPEF2, CEBPD, PAEP, ZNF33B,
ZNF573, ZNF354C, SERPINI1, CCNG2, TSC22D1, ANXA1, ZNF626, ZNF138, ZNF229, ZNF772, DPP4, B3GALNT1, PHGDH, RASEF, KRCC1, PCDHGA5, FZR1, CADM1, TSPYL5, CTHRC1, ZNF737, ZNF486, CD44, MME, LAMC2,
MDK, SHF, PIGU, NBEA, PROM1, STEAP1, RYR1, DMKN, TET1, ZFP2, SOX9, DEPTOR, IFIT1, ARHGAP42, ZKSCAN7, RIN2, CPVL, TSC22D3, OSER1, GRHL2, ENPP2, TBC1D31, KLHL24, ZNF397, ZNF578,
CEBPB, RHOU, TC2N, PLK2, WNT5A, PSAT1, MAP7, ZFP69B, ZNF616, ZNF880, PTPRN2, PHF3, FHL2, HECA, LOXL2, MOCOS, PEG10, MLF2, XYLT1, CDH15, ERBB2, JMY, ZNF470, ZNF570, LACTB2,
TMEM67, NFE2L3, GPR19, NT5E, PHLDA1, ANGPT1, PDE9A, GLDC, ANOS1, CDKN1A, MAL2, CENPF, ATF3, TOX, CXXC1, IRS2, GPC4, SLFN5, MBTD1, ARRDC3, PTGER4, TATDN1, LTBP1, SEMA6A, HHEX,
ZNF738, ZNF577, ZNF43, SERPINF1, SLCO5A1, NFATC2, EMP1, POLR1G, ST14, PLXNA1, ALCAM, WDR5B, TFAP2A, ZNF287, ZNF135, ZNF610, ALDH1A3, CTDSP2, OLFML2A, COL5A1, MLF1, MARCKSL1, TENT5A, FOXO4
